Leukotriene CysLT1 receptor (CYSLTR1)
Therapeutic Target Database, successful target

Gene: CYSLTR1
Synonyms: Leukotriene D4-receptor; LTD4 receptor; HMTMF81; HG55; G-protein coupled receptor HG55; Cysteinyl leukotriene receptor 1; Cysteinyl leukotriene D4 receptor; CysLTR1; CYSLT1
Class: GPCR rhodopsin
Function: Stimulation by LTD4 results in the contraction and proliferation of smooth muscle, edema, eosinophil migration and damage to the mucus layer in the lung. This response is mediated via a G-protein that activates a phosphatidylinositol-calcium second messenger system. The rank order of affinities for the leukotrienes is LTD4 >> LTE4 = LTC4 >> LTB4. Receptor for cysteinyl leukotrienes mediating bronchoconstriction of individuals with and without asthma.

Drugs by highest clinical status
Approved: Montelukast (antagonist); Zafirlukast (antagonist); Cinalukast (antagonist); Pranlukast (antagonist)
Phase 3: Claritin/Singulair (modulator)
Phase 2: Masilukast (modulator); LM-1507.NA (antagonist); Iralukast (modulator); KP-496 (modulator); BAY-X-7195 (modulator)
Phase 1: CR-3465 (modulator); YM-57158 (modulator)
Discontinued in Phase 3: Ablukast (modulator)
Discontinued in Phase 2: FK-011 (modulator); L-660771 (modulator); LY-2300559 (modulator); AS-35 (modulator); DS-4574 (modulator); Sulukast (modulator)
Discontinued in Phase 1: RG-7152 (antagonist)
Terminated: LM-1376 (modulator); MCI-826 (antagonist); L-648051 (modulator); OT-4003 (modulator); Tomelukast (modulator); MDL-43291 (modulator); LY-290154 (modulator); FPL-55712 (modulator); ICI-198615 (antagonist)
Investigative: WY-46016 (modulator); XGP-510 (antagonist); N-methyl LTC4 (agonist); CGP-57698 (modulator); BAYu9773 (antagonist); BayCysLT2 (antagonist); pobilukast (antagonist); LTD4 (agonist); LTC4 (agonist); LTE4 (agonist)
